NPIPB11 (Homo sapiens): relations recorded in curated interaction databases

NPIPB11 interacts with PRNP (BioGRID) [PMID 36543142].